Organism: Bos taurus
Source: Gene Ontology annotations
Aspect: biological process
Evidence codes: IEA electronic annotation

Genes annotated directly (2):
- NTRK2 (neurotrophic receptor tyrosine kinase 2): involved in, IEA
- NTRK3 (neurotrophic receptor tyrosine kinase 3): involved in, IEA

Further genes annotated to more specific terms (12):
- RAPGEF2 (Rap guanine nucleotide exchange factor 2)
- NGF (nerve growth factor)
- NTRK1 (neurotrophic receptor tyrosine kinase 1)
- SHOC2 (SHOC2 leucine rich repeat scaffold protein)
- NTF4 (neurotrophin 4)
- RAP1A (RAP1A, member of RAS oncogene family)
- HAP1 (huntingtin associated protein 1)
- DDIT4 (DNA damage inducible transcript 4)
- NTF3 (neurotrophin 3)
- AKT1S1 (AKT1 substrate 1)
- ZFYVE27 (zinc finger FYVE-type containing 27)
- BDNF (brain derived neurotrophic factor)

GO term: neurotrophin signaling pathway
The series of molecular signals initiated by neurotrophin binding to its receptor on the surface of a target cell, and ending with the regulation of a downstream cellular process, e.g. transcription. Neurotrophins are a family of secreted growth factors that induce the survival, development, and function of neurons.
Identifier: GO:0038179
Synonyms: neurotrophin receptor signaling pathway
Parent terms: is a cell surface receptor signaling pathway; part of cellular response to growth factor stimulus
Child terms with annotated genes: nerve growth factor signaling pathway (8); neurotrophin TRK receptor signaling pathway (5)
